Compound: COUMAPHOS
Species: Homo sapiens
Database: DSigDB
Evidence: ChEMBL activity

Targets (1):
- CYP3A4 (cytochrome P450 family 3 subfamily A member 4): Potency 1995.3 nM
